Curated Gene Ontology annotations of one organism
Evidence codes: IDA direct assay; IMP mutant phenotype

13-hydroxylupinine O-tigloyltransferase activity (molecular function, GO:0047203)
- HMT/HLT (13-hydroxylupanine O-tigloyltransferase): enables, IDA PMID:15659437

acetyltransferase activity (molecular function, GO:0016407)
- P0DO65 (Tetrahydroanabasine acetyltransferase): enables, IDA PMID:37540741; enables, IMP PMID:37540741

enzyme inhibitor activity (molecular function, GO:0004857)
- Cgamma (Gamma conglutin 1): enables, IDA PMID:26741537

alkaloid biosynthetic process (biological process, GO:0009821)
- HMT/HLT: involved in, IDA PMID:15659437
- P0DO65: involved in, IDA PMID:37540741; involved in, IMP PMID:37540741
- Lalb_Chr18g0051511 (Inactive tetrahydroanabasine acetyltransferase pauper allele): NOT involved in, IDA PMID:37540741; NOT involved in, IMP PMID:37540741

negative regulation of catalytic activity (biological process, GO:0043086)
- Cgamma: involved in, IDA PMID:26741537

Organism: Lupinus albus
